Organism: Homo sapiens
Source: miEAA, miRWalk GO mature

microRNAs (17):
- hsa-miR-181a-5p
- hsa-miR-92a-3p
- hsa-miR-16-5p
- hsa-miR-15a-5p
- hsa-miR-128-3p
- hsa-miR-192-5p
- hsa-miR-186-5p
- hsa-let-7a-5p
- hsa-miR-103a-3p
- hsa-miR-335-5p
- hsa-miR-124-3p
- hsa-miR-30a-5p
- hsa-miR-215-5p
- hsa-miR-132-3p
- hsa-miR-21-5p
- hsa-miR-155-5p
- hsa-miR-210-3p

microRNA set: GO2000049 positive regulation of cell cell adhesion mediated by cadherin
